Organism: Homo sapiens
Source: miEAA, miRWalk Diseases mature

microRNAs (1):
- hsa-miR-203a-3p

microRNA set: Skin Diseases
